Phenotype: increased susceptibility to autoimmune disorder
Species: Mus musculus
Database: Mouse Genome Informatics, Mammalian Phenotype annotations of single-gene genotypes
Description: greater likelihood that an organism will develop disease characterized by production of antibodies that react with host tissues or immune effector cells that are autoreactive to endogenous peptides
Identifier: MP:0005350
Synonyms: decreased resistance to autoimmune disorder
Parent terms: is a abnormal susceptibility to autoimmune disorder
Child terms with annotated genes: increased susceptibility to induced arthritis (35); increased susceptibility to experimental autoimmune encephalomyelitis (65); increased susceptibility to systemic lupus erythematosus (22); increased susceptibility to autoimmune diabetes (19); increased susceptibility to experimental autoimmune uveoretinitis (4); increased susceptibility to experimental autoimmune myasthenia gravis (2); increased susceptibility to autoimmune hemolytic anemia (3)

Genes whose perturbation gives this phenotype (23):
- Coxfa4l3 (cytochrome c oxidase associated subunit FA4L3): AA467197<em1Nyam>/AA467197<em1Nyam> PMID:38296961
- Aire (autoimmune regulator): Aire<tm1.1Doi>/Aire<tm1.1Doi> PMID:12376594; Aire<tm1Ptsn>/Aire<tm1Ptsn> PMID:21182094
- E2f2 (E2F transcription factor 2): E2f2<tm1Zubi>/E2f2<tm1Zubi> PMID:11754817
- Fas (Fas cell surface death receptor): Fas<lpr>/Fas<lpr> PMID:762500
- Ecm1 (extracellular matrix protein 1): Ecm1<tm1Bsun>/Ecm1<tm1Bsun> PMID:21217760
- Cyp19a1 (cytochrome P450, family 19, subfamily a, polypeptide 1): Cyp19a1<tm1Sih>/Cyp19a1<tm1Sih> PMID:25447050
- Trex1 (three prime repair exonuclease 1): Trex1<tm1Tld>/Trex1<tm1Tld> PMID:28351661; Trex1<em3Gpt>/Trex1<em3Gpt> PMID:36217001
- Muc19 (mucin 19): Muc19<sld>/Muc19<sld> PMID:25447050
- Bcl2l11 (BCL2 like 11): Bcl2l11<tm1.1Ast>/Bcl2l11<tm1.1Ast> PMID:10576740; Bcl2l11<tm1.1Ast>/Bcl2l11<+> PMID:10576740
- Il4 (interleukin 4): Il4<tm1Cgn>/Il4<tm1Cgn> PMID:15613333
- Fen1 (flap structure specific endonuclease 1): Fen1<tm3.1Bhsh>/Fen1<tm3.1Bhsh> PMID:17589521; Fen1<tm3.1Bhsh>/Fen1<+> PMID:17589521
- Hr (Hr, lysine demethylase and nuclear receptor corepressor): Hr<USP>/Hr<USP> PMID:7640630
- Ccr7 (C-C motif chemokine receptor 7): Ccr7<tm1Rfor>/Ccr7<tm1Rfor> PMID:16473829
- Syt7 (synaptotagmin VII): Syt7<tm1Nan>/Syt7<tm1Nan> PMID:12925704
- Ash1l (ASH1 like histone lysine methyltransferase): Ash1l<Tn(pb-Act-RFP)1.AF0-180T25Zhu>/Ash1l<Tn(pb-Act-RFP)1.AF0-180T25Zhu> PMID:24012418
- Foxp3 (forkhead box P3): Foxp3<tm1.1Ayr>/Y PMID:12612578; Foxp3<tm1.1Ayr>/Foxp3<tm1.1Ayr> PMID:17136045; Foxp3<tm3(HBEGF/GFP)Ayr>/Foxp3<tm3(HBEGF/GFP)Ayr> PMID:17136045; 1 more
- Il2 (interleukin 2): Il2<tm1Hor>/Il2<tm1Hor> PMID:12196288
- Cd274 (CD274 antigen): Cd274<tm1Lpc>/Cd274<tm1Lpc> PMID:15030776
- Ptprc (protein tyrosine phosphatase receptor type C): Ptprc<tm1Weis>/Ptprc<+> PMID:11163182; Ptprc<tm1Weis>/Ptprc<tm1Weis> PMID:11163182
- Dusp22 (dual specificity phosphatase 22): Dusp22<tm1Tht>/Dusp22<tm1Tht> PMID:24714587
- Ccl21a (C-C motif chemokine ligand 21 (serine)): plt/plt PMID:16473829
- C9orf72 (C9orf72, member of C9orf72-SMCR8 complex): C9orf72<tm1Eggn>/C9orf72<tm1Eggn> PMID:27412785; C9orf72<tm1.1Eggn>/C9orf72<tm1.1Eggn> PMID:27412785
- Tusc2 (tumor suppressor 2, mitochondrial calcium regulator): Tusc2<tm1Avi>/Tusc2<tm1Avi> PMID:17318811; Tusc2<tm1Avi>/Tusc2<+> PMID:17318811; Tusc2<tm1Avi>/Tusc2<tm1Avi> PMID:28351997

Further genes annotated to more specific terms (128):
Timd4 Lat Vtcn1 Cd44 Mcph1 Sit1 Edil3 Il6st Hrh3 Cytl1 Vwf Scarf1 Lepr Cd28 Tmem178 Dnase1 Cd59a Selp Mta2 Nrros Pecam1 Sod3 Map4k1 Ifngr1 Pglyrp1
Mbp Nfil3 Btla Cybb Il27 Zc3h12d H2-T23 Ptprn Mr1 Cd200 Bsg Cd276 Ackr4 Tnfsf10 Cd300lf Ptprz1 E2f1 Cntf Cd86 Pdcd1 Lgals9 Mapk3 Mmp2 Mog Lrch1
Hcst Il21r Il27ra Tnfrsf1b Il1r2 Zap70 Dusp14 Igh-J Fyn Rasgrp1 Lrp3 Tlr4 Il1r1 C1qtnf3 Cxcl10 Clec4a2 Polb Mtus1 Tnfrsf1a Il2rb Dusp1 Coro1a Lbr Cd19 Nos2
Cx3cr1 C1qtnf6 Il21 Fasl Nr3c1 Fpr2 Cd55 Ighm Irak3 Lyn Cd247 Tlr5 Tlr7 Usp25 Tigit Mpo Mir140 Avil Il9r Ffar2 Ikzf4 Btn2a2 Cblb Vdr Pgap3
Il25 Ncf2 Fcgr2b Ifng Cd38 Icos Tbc1d10c Vsig4 Nfe2l2 Socs3 Cd74 Rubcn Pdcd1lg2 Tnip1 Lgals1 Mir125a Ifih1 Ifnb1 Ins2 Thop1 Apoe Pparg Rnf128 Nudt7 Ngfr
H2 Entpd7 Gadd45b
